Organism: Macaca mulatta
Source: Gene Ontology annotations
Aspect: molecular function
Evidence codes: IEA electronic annotation

Genes annotated directly (1):
- B3GLCT (beta 3-glucosyltransferase): enables, IEA

GO term: O-fucosylpeptide 3-beta-glucosyltransferase activity
Catalysis of the transfer of a alpha-D-glucose residue from UDP-alpha-D-glucose to the fucose residue of a fucosylated protein acceptor.
Identifier: GO:0160265
Parent terms: is a UDP-glucosyltransferase activity
